Gene group: Cas scaffold protein family (CASS)
Species: Homo sapiens
Database: HGNC gene groups
Description: References: PMID:19937461.
Identifier: HGNC group 469

Members (4):
BCAR1, EFS, NEDD9, CASS4
